Set: PMC6831867 F1
Species: Homo sapiens
Database: Enrichr library PFOCR Pathways 2023
Study: PMC6831867
Set type: genes read from a pathway figure of a published paper
Resource: https://pfocr.wikipathways.org/

Genes (9):
- SOD3 (superoxide dismutase 3)
- NOX1 (NADPH oxidase 1)
- DUOX1 (dual oxidase 1)
- CAT (catalase)
- SOD1 (superoxide dismutase 1)
- DUOX2 (dual oxidase 2)
- NOX5 (NADPH oxidase 5)
- NOX3 (NADPH oxidase 3)
- SOD2 (superoxide dismutase 2)
